# male gonad development

Organism: Homo sapiens
Source: miEAA, miRPathDB GO Biological process mature

microRNAs (42):
- hsa-miR-548d-3p
- hsa-miR-181a-5p
- hsa-miR-140-5p
- hsa-miR-218-5p
- hsa-miR-548z
- hsa-miR-200c-3p
- hsa-miR-199a-5p
- hsa-miR-126-3p
- hsa-miR-34a-5p
- hsa-miR-27a-3p
- hsa-miR-548h-3p
- hsa-miR-221-3p
- hsa-miR-548bb-3p
- hsa-miR-23b-3p
- hsa-miR-155-5p
- hsa-miR-34c-5p
- hsa-miR-205-5p
- hsa-miR-29a-3p
- hsa-miR-135a-5p
- hsa-miR-144-3p
- hsa-miR-182-5p
- hsa-miR-101-3p
- hsa-miR-146a-5p
- hsa-miR-222-3p
- hsa-miR-184
- hsa-miR-195-5p
- hsa-miR-133b
- hsa-miR-200a-3p
- hsa-miR-96-5p
- hsa-miR-18a-5p
- hsa-miR-200b-3p
- hsa-miR-548ac
- hsa-miR-21-5p
- hsa-miR-206
- hsa-miR-494-3p
- hsa-miR-365a-3p
- hsa-miR-429
- hsa-miR-143-3p
- hsa-miR-196b-5p
- hsa-miR-29b-3p
- hsa-miR-630
- hsa-miR-145-5p
